PMC6604319-13072 2019 278 MOESM3 ESM.xlsx-GSEA TET1-Unnamed 4 TET1
Homo sapiens, Enrichr library Rummagene transcription factors

Study: PMC6604319
Set type: gene sets mined from supplementary tables of open-access papers
Resource: https://rummagene.com/

Genes (81):
- YRDC (yrdC N6-threonylcarbamoyltransferase domain containing)
- QTRT1 (queuine tRNA-ribosyltransferase catalytic subunit 1)
- CDKAL1 (CDKAL1 threonylcarbamoyladenosine tRNA methylthiotransferase)
- PUS3 (pseudouridine synthase 3)
- GTPBP3 (GTP binding protein 3, mitochondrial)
- TRMT6 (tRNA methyltransferase 6 non-catalytic subunit)
- CDK5RAP1 (CDK5RAP1 mitochondrial tRNA methylthiotransferase)
- ELP1 (elongator acetyltransferase complex subunit 1)
- HSD17B10 (hydroxysteroid 17-beta dehydrogenase 10)
- TRMT13 (tRNA methyltransferase 13)
- FTSJ1 (FtsJ RNA 2'-O-methyltransferase 1)
- ELP4 (elongator acetyltransferase complex subunit 4)
- TYW5 (tRNA-yW synthesizing protein 5)
- DUS2 (dihydrouridine synthase 2)
- CTU1 (cytosolic thiouridylase subunit 1)
- DUS3L (dihydrouridine synthase 3 like)
- TRMT11 (tRNA methyltransferase 11)
- PUS1 (pseudouridine synthase 1)
- THUMPD3 (THUMP domain 3 tRNA guanosine methyltransferase)
- URM1 (ubiquitin related modifier 1)
- TYW3 (tRNA-yW synthesizing protein 3 homolog)
- SSB (small RNA binding exonuclease protection factor La)
- SEPHS1 (selenophosphate synthetase 1)
- OSGEP (O-sialoglycoprotein endopeptidase)
- CTU2 (cytosolic thiouridylase subunit 2)
- TARBP1 (tRNA guanosine 2 -O-methyltransferase TARBP1)
- RPUSD4 (RNA pseudouridine synthase D4)
- METTL1 (methyltransferase 1, tRNA methylguanosine)
- ADAT2 (adenosine deaminase tRNA specific 2)
- MOCS3 (molybdenum cofactor synthesis 3)
- TRMT5 (tRNA methyltransferase 5)
- TRMT2B (tRNA methyltransferase 2B)
- MTO1 (mitochondrial tRNA translation optimization 1)
- RPUSD1 (RNA pseudouridine synthase domain containing 1)
- THG1L (tRNA-histidine guanylyltransferase 1 like)
- OSGEPL1 (O-sialoglycoprotein endopeptidase like 1)
- ALKBH1 (alkB homolog 1, histone H2A dioxygenase)
- METTL8 (methyltransferase 8, tRNA N3-cytidine)
- TRMO (tRNA methyltransferase O)
- PUSL1 (pseudouridine synthase like 1)
- TRMT1 (tRNA methyltransferase 1)
- QTRT2 (queuine tRNA-ribosyltransferase accessory subunit 2)
- TRMT10A (tRNA methyltransferase 10A)
- THADA (THADA armadillo repeat containing)
- ELP2 (elongator acetyltransferase complex subunit 2)
- ELP5 (elongator acetyltransferase complex subunit 5)
- THUMPD2 (THUMP domain 2 tRNA and snRNA guanosine methyltransferase)
- RPUSD3 (RNA pseudouridine synthase D3)
- NSUN6 (NOP2/Sun RNA methyltransferase 6)
- METTL2B (methyltransferase 2B, tRNA N3-cytidine)
- THUMPD1 (THUMP domain 1 NAT10 acetyltransferase adaptor)
- WDR4 (WDR4 tRNA N7-guanosine methyltransferase non-catalytic subunit)
- TRMT61A (tRNA methyltransferase 61A)
- DUS1L (dihydrouridine synthase 1 like)
- LCMT2 (leucine carboxyl methyltransferase 2)
- PUS10 (pseudouridine synthase 10)
- TYW2 (tRNA wybutosine-synthesizing protein 2)
- NAT10 (N-acetyltransferase 10)
- NSUN2 (NOP2/Sun RNA methyltransferase 2)
- DPH3 (diphthamide biosynthesis 3)
- TRMT112 (tRNA methyltransferase activator subunit 11-2)
- TRMT10C (tRNA methyltransferase 10C, mitochondrial RNase P subunit)
- TPRKB (TP53RK binding protein)
- ALKBH8 (alkB homolog 8, tRNA methyltransferase)
- TRUB1 (TruB pseudouridine synthase family member 1)
- TRMT10B (tRNA methyltransferase 10B)
- ELP3 (elongator acetyltransferase complex subunit 3)
- TRDMT1 (tRNA aspartic acid methyltransferase 1)
- NSUN3 (NOP2/Sun RNA methyltransferase 3)
- TRMU (tRNA mitochondrial 2-thiouridylase)
- TRMT1L (tRNA methyltransferase 1L)
- TRIT1 (tRNA isopentenyltransferase 1)
- TRMT44 (tRNA methyltransferase 44 homolog)
- SEPHS2 (selenophosphate synthetase 2)
- AARS2 (alanyl-tRNA synthetase 2, mitochondrial)
- MTFMT (mitochondrial methionyl-tRNA formyltransferase)
- DUS4L (dihydrouridine synthase 4 like)
- AARS1 (alanyl-tRNA synthetase 1)
- DPH3P1 (diphthamide biosynthesis 3 pseudogene 1)
- METTL2A (methyltransferase 2A, tRNA N3-cytidine)
- ELP6 (elongator acetyltransferase complex subunit 6)
